# DNA replication, synthesis of primer

Organism: Macaca mulatta
Source: Gene Ontology annotations
Aspect: biological process
Evidence codes: IBA biological aspect of ancestor; IEA electronic annotation

The synthesis of a short nucleotide polymer using one strand of unwound DNA as a template. The product is usually a RNA molecule between 4-15 nucleotides long that provides a free 3'-OH that can be extended by DNA-directed DNA polymerases. In certain conditions, for example in response to DNA damage, some primases synthesize a DNA primer.

Genes annotated directly (2):
- PRIM1 (DNA primase subunit 1): involved in, IEA; IBA
- PRIM2 (DNA primase subunit 2): involved in, IBA; IEA

Genes annotated directly: involved in, IEA (5):
- PRIMPOL (primase and DNA directed polymerase)
- POLA2 (DNA polymerase alpha 2, accessory subunit)
- POLA1 (DNA polymerase alpha 1, catalytic subunit)
- HELB (DNA helicase B)
- TWNK (twinkle mtDNA helicase)

Identifier: GO:0006269
Parent terms: is a RNA biosynthetic process; part of DNA-templated DNA replication
